# NACHT domain binding

Organism: Rattus norvegicus
Source: Gene Ontology annotations
Aspect: molecular function
Evidence codes: ISO sequence orthology

Binding to a NACHT (NAIP, CIITA, HET-E and TP1) domain. The NACHT domain consists of seven distinct conserved motifs, including an ATP/GTPase specific P-loop, a Mg2+-binding site and five more specific motifs.

Genes annotated directly (1):
- Trim16 (tripartite motif-containing 16): enables, ISO

Identifier: GO:0032089
Parent terms: is a protein domain specific binding
